Mysm1
Mus musculus, miEAA, miRTarBase mature

microRNAs (7):
mmu-miR-136-5p, mmu-miR-216a-5p, mmu-miR-26a-5p, mmu-miR-3110-5p, mmu-miR-3473c, mmu-miR-425-5p, mmu-miR-5125
